Organism: Homo sapiens
Source: ChEA3 tissue library, circulatory
Content: genes co-expressed with the factor in samples of this tissue

Co-expressed genes (300):
DMAC2L, SLC35E3, SLC71A3P, PDE6A, C15orf40, ATXN3, CTD-2311M21.2, ASPA, ADCY2, ZNF891, GLB1L3, OPRM1, CATSPER2, SLC27A5, ZNF431, ANXA13, IYD, RP11-226E21.4, HLA-DQA1, PATL2, FAM221A, KCNB1, C4BPB, USP49, ACSBG1,
AL023806.1, RP11-307A17.2, RP11-386I23.1, C5AR2, CCDC30, FAM227A, WFDC1, METTL21A, SCAND2P, NPIPB4, FBXO24, CCDC125, MCF2L2, ZNF506, ZNF37BP, DLEU1, SAG, KLRD1, ARL17B, BMS1P1, AGO3, ZNF774, SYT15, TAS2R30, MDM4,
TMEM236, XKR4, CDKL5, KIR3DX1, ADGRF1, RPS6KA5, CTCFL, SPDYE16, CYB5R5, CA5B, TIMM23B, ZNF383, LHFPL5, C3orf62, RP11-455G16.1, AC073333.1, CTD-2554C21.2, PFN1P2, WNT2B, ZNF566, RP11-308D16.2, AP4S1, ATXN7, ZNF793, SLC14A2,
C4orf36, L2HGDH, ZNF562, SUZ12P1, OPRD1, RP11-484L7.2, GPR155, CYB5R4, C12orf76, EYS, STARD9, ZNF546, INO80D, PIAS2, SPATA6L, MUC20, ZNF493, ZBTB20, OLA1P3, ZNF814, ZNF440, SLC4A5, PTBP2, CD38, ZNF445,
B4GALNT2, NIBAN3, KRABD5, NPIPB5, ABHD12B, PRDM7, ZNF529, HELB, SLC25A16, SH2D3A, HLA-L, ZNF587, GTF2IRD2, MTRFR, ZBTB25, BBIP1, SFXN2, AKR1B15, RP11-33B1.1, KATNAL2, GOLGA2P5, POLR2J3, ZNF347, RGMA, ZNF224,
UNC80, SRGAP3, CFAP97D1, UBE3D, CYP27C1, TRIM73, SERPINA10, ACSM2B, SPN, ASB3, GPLD1, GK5, PCDHA4, NPFFR1, RP5-1063M23.3, TTC34, ZNF708, CARINH, RP11-153M7.3, SPDYE5, IKZF3, PHC3, C2CD3, RP11-124L9.2, TYW5,
SPRYD4, ADGRG2, KLF8, GADL1, STK33, MED28, CCDC200, FBXL20, N4BP2L2, FGF13, ANKRD20A19P, ZNF345, SLC35A3, ZNF382, GALR1, COL28A1, AL136097.1, UBN2, TIGD1, RP11-504P24.3, PRRG4, TMC2, KCNMB1, TRMT9B, CSMD3,
IGFL4, ZDHHC15, CREB5, RYR3, GPR83, MPV17L, ZNF611, MRPS17P1, WHAMMP3, HYCC2, NAIP, ZNF670-ZNF695, MYSM1, ZNF788P, KCNV1, ZNF8, NANOG, GABPB2, HINFP, ZNF621, WTIP, KYNU, C2orf81, HCAR1, GARNL3,
MYCBPAP, RPL32P3, NPAP1, SLC30A2, CCDC88B, ZNF154, FGD2, ZNF37A, SPIB, SREK1, RASEF, ZNF665, ADH4, KIF6, CYP4F8, TUT4, RGR, ZEB2, LINC02898, PLXDC1, FAM47E, TOGARAM2, KCNA7, NPIPB9, MLANA,
INTS6, EFCAB6, DYNAP, ZNF675, MMS22L, ALG13, ZNF101, ZNF200, OMG, KCNE1, HOOK3, KIAA2012, ADGRE2, THAP6, DDHD1, DELEC1, ZNF439, SPDYE1, ZC3H11D, AC008072.1, RP11-9J18.1, SCAF11, MGAT4C, CCDC180, TTC39B,
MAPKAPK5, PTGR2, SMAD2, AAK1, PRSS27, USF3, TMEM116, SLCO2B1, ZNF273, SULT1C5P, ASB4, ERVW-1, LRRC37BP1, MTO1, EPPIN, ZBP1, ZNF667, CFLAR, C2orf92, POU2F1, RP11-203I2.2, DPH6, RP11-453N18.1, SMG1, SEMA6A,
KLHL33, SPDYE10, POU5F2, PARP15, ZNF483, MAK, ARIH1, SLC24A4, RP11-1023L17.1, SAR1B, ZNF674, GSDMB, TSHZ2, TNRC6B, TCEANC2, ZNF233, TERF1, VNN3P, GCSAML, AC009060.1, ACSM2A, SCAI, RP11-646I6.3, CLMN, ZNF556

Transcription factor: ZNF789 (zinc finger protein 789)
